Set: mismatch repair complex
Species: Homo sapiens
Database: Harmonizome dataset COMPARTMENTS Curated Protein Localization Evidence Scores
Description: Any complex formed of proteins that act in mismatch repair. (Gene Ontology, GO_0032300)
Set type: cellular component
Association: protein-cellular component associations by integrating evidence from manual literature curation
Measurement: association by literature curation

Genes (12):
MSH6, MSH2, MSH3, PMS1, PMS2, MLH1, MLH3, PMS2P10, PMS2P1, DTX2P1-UPK3BP1-PMS2P11, PMS2P5, PMS2P3
